Organism: Mus musculus
Source: miEAA, miRBase Seed family mature

microRNAs (1):
mmu-miR-6910-3p

microRNA set: CAUGGUU
